Disease: Gingival Hypertrophy
Species: Homo sapiens
Database: DisGeNET, all sources
UMLS: C0017567
Class: Disease or Syndrome

Score 0.3 or more (1):
ANTXR2

Score below 0.1, mostly text-mined (6):
- CYP2C9 (cytochrome P450 family 2 subfamily C member 9)
- MMP1 (matrix metallopeptidase 1)
- MMP3 (matrix metallopeptidase 3)
- SPARC (secreted protein acidic and cysteine rich)
- TRPA1 (transient receptor potential cation channel subfamily A member 1)
- POSTN (periostin)
